# resistance to chemicals: decreased (ferrozine monosodium salt)

Organism: Saccharomyces cerevisiae S288C
Source: Saccharomyces Genome Database phenotype annotations

Genes whose perturbation gives this phenotype (5):
- FET3 (ferroxidase FET3): reduction of function, classical genetics, iron-deficient medium PMID:8599111
- FTR1 (high-affinity iron permease FTR1): reduction of function, classical genetics, iron-deficient medium PMID:8599111
- LSO1 (Lso1p): null, classical genetics, SC medium containing 1 mM ferrozine and 25 uM ferrous iron PMID:26450372
- LSO2 (Lso2p): null, classical genetics, SC medium containing 1 mM ferrozine and 25 uM ferrous iron PMID:26450372
- MGA2 (Mga2p): null, classical genetics, iron-deficient conditions, complete lack of growth; rescued by addition of oleic acid or linoleic acid, or by overexpression of PMID:29627385

Parent terms: is a resistance to chemicals: decreased
